Organism: Rattus norvegicus
Source: Gene Ontology annotations
Aspect: biological process
Evidence codes: ISO sequence orthology

Genes annotated directly (1):
- Twist1 (twist family bHLH transcription factor 1): involved in, ISO

GO term: cell proliferation involved in heart valve development
Any cell proliferation that is involved in heart valve development.
Identifier: GO:2000793
Synonyms: cell proliferation of cardiac valve development; cell proliferation of heart valve development
Parent terms: is a cell population proliferation; part of heart valve development
